GO term: diphenyl phthalate binding
Species: Drosophila melanogaster
Database: Gene Ontology annotations
Description: Binding to diphenyl phthalate, C(20)H(14)O(4).
Identifier: GO:0035274
Synonyms: DPP binding
Parent terms: is a binding
Aspect: molecular function
Evidence codes: IBA biological aspect of ancestor; IDA direct assay; ISS sequence or structural similarity

Genes annotated directly (3):
- lush (lush): enables, IDA PMID:14759510; IBA
- Obp19a (Odorant-binding protein 19a): enables, IBA
- Obp85a (Odorant-binding protein 85a): enables, ISS
